histone deacetylase activity (h3-k14 specific)
Homo sapiens, Harmonizome dataset GO Molecular Function Annotations

Catalysis of the reaction: histone H3 N6-acetyl-L-lysine (position 14) + H2O = histone H3 L-lysine (position 14) + acetate. This reaction represents the removal of an acetyl group from lysine at position 14 of the histone H3 protein. (Gene Ontology, GO_0031078)

Link: http://amigo.geneontology.org/amigo/term/GO:0031078
Set type: molecular function
Association: gene-molecular function associations from curated gene annotations
Measurement: association by literature curation

Genes (12):
HDAC1, HDAC10, HDAC11, HDAC2, HDAC3, HDAC4, HDAC5, HDAC6, HDAC7, HDAC8, HDAC9, SIRT3
